translation release factor complex
Xenopus tropicalis, Gene Ontology annotations

A heterodimeric complex involved in the release of a nascent polypeptide chain from a ribosome.

Identifier: GO:0018444
Synonyms: eukaryotic peptide chain release factor
Parent terms: is a protein-containing complex; part of cytoplasm
Aspect: cellular component
Evidence codes: IBA biological aspect of ancestor

Genes annotated directly (2):
- gspt1 (G1 to S phase transition 1): part of, IBA
- etf1 (eukaryotic translation termination factor 1): part of, IBA
